# metaphase/anaphase transition of cell cycle

Organism: Rattus norvegicus
Source: Gene Ontology annotations
Aspect: biological process
Evidence codes: IEA electronic annotation; ISO sequence orthology; ISS sequence or structural similarity

The cell cycle process in which a cell progresses from metaphase to anaphase as part of the cell cycle.

Genes annotated directly (1):
- Cdc20 (cell division cycle 20): involved in, ISS; IEA; ISO

Further genes annotated to more specific terms (6):
Cit, Anapc2, Cdc27, Bub1b, Apc, Tacc3

Identifier: GO:0044784
Parent terms: is a regulation of sister chromatid segregation; is a cell cycle phase transition
Child terms with annotated genes: metaphase/anaphase transition of mitotic cell cycle (6); metaphase/anaphase transition of meiotic cell cycle (1)
